vascular type Ehlers-Danlos syndrome
Rattus norvegicus, Alliance of Genome Resources disease annotations

An Ehlers-Danlos syndrome that has material basis in heterozygous mutation in the COL3A1 gene on chromosome 2q32 and that is characterized by the association of unexpected organ fragility (arterial/bowel/gravid uterine rupture) with inconstant physical features as thin, translucent skin, easy bruising and acrogeric traits.

Identifier: DOID:14756
Synonyms: AUTOSOMAL DOMINANT EHLERS-DANLOS SYNDROME, VASCULAR TYPE; autosomal dominant type IV Ehlers-Danlos syndrome; EDSVASC; Ehlers Danlos Syndrome, arterial type; Ehlers Danlos syndrome, Ecchymotic type; Ehlers Danlos syndrome, Sack Barabas type
Parent terms: is a autosomal dominant disease; is a Ehlers-Danlos Syndrome Type 4
Evidence codes: IEA electronic annotation

Associated genes (1):
- Col3a1 (collagen type III alpha 1 chain): implicated via orthology, IEA based on COL3A1 (Hsa), Col3a1 (Mmu)
